Organism: Homo sapiens
Source: miEAA, miRTarBase mature

microRNAs (41):
hsa-miR-1468-3p hsa-miR-135a-5p hsa-miR-4453 hsa-miR-21-5p hsa-miR-889-5p hsa-miR-205-5p hsa-miR-34c-3p hsa-miR-218-5p hsa-miR-8076 hsa-miR-142-3p hsa-miR-563 hsa-miR-4436b-5p hsa-miR-23b-3p hsa-miR-7974 hsa-miR-15b-5p hsa-miR-4687-3p hsa-miR-4282 hsa-miR-877-5p hsa-miR-1-3p hsa-miR-4538 hsa-miR-527 hsa-miR-3973 hsa-miR-155-5p hsa-miR-548l hsa-miR-122-5p
hsa-miR-548x-5p hsa-miR-548aw hsa-miR-5010-3p hsa-miR-495-3p hsa-miR-548aj-5p hsa-miR-5585-3p hsa-miR-6509-3p hsa-miR-518a-5p hsa-miR-1277-5p hsa-miR-135b-5p hsa-miR-190a-3p hsa-miR-548f-5p hsa-miR-548g-5p hsa-miR-5688 hsa-miR-5011-5p hsa-miR-380-5p

microRNA set: MARCKS
